myoblast fate specification
Caenorhabditis elegans, Gene Ontology annotations

The process in which a cell becomes capable of differentiating autonomously into a myoblast in an environment that is neutral with respect to the developmental pathway. Upon specification, the cell fate can be reversed. A myoblast is a mononucleate cell type that, by fusion with other myoblasts, gives rise to the myotubes that eventually develop into skeletal muscle fibers.

Identifier: GO:0048626
Parent terms: is a cell fate specification; part of myoblast fate commitment
Aspect: biological process
Evidence codes: IMP mutant phenotype

Genes annotated directly (2):
- sem-4 (Spalt-like protein sem-4): involved in, IMP PMID:28614700
- sem-2 (Transcription factor sem-2): involved in, IMP PMID:21307099
